LRIG3 (Homo sapiens): relations recorded in curated interaction databases

LRIG3 interacts with ANPEP (BioGRID) [PMID 34709727]; ARL1 (BioGRID) [PMID 35844135]; BRK1 (IntAct) [PMID 24439376]; CAND1 (IntAct/BioGRID) [PMID 21145461]; CLEC12B (BioGRID) [PMID 33961781]; CLEC4A (BioGRID) [PMID 33961781]; CLGN (BioGRID) [PMID 33961781]; DPP4 (BioGRID) [PMID 34709727]; EGFR (BioGRID) [PMID 20126551]; ELOVL5 (BioGRID) [PMID 34079125]; ERBB2 (IntAct/BioGRID) [PMID 20126551, 23723069]; ERBB4 (BioGRID) [PMID 20126551]; FBXO2 (BioGRID) [PMID 33961781]; GAL3ST1 (IntAct/BioGRID) [PMID 26186194, 28514442, 33961781]; GINM1 (BioGRID) [PMID 26186194]; GJA1 (BioGRID) [PMID 34079125]; HSD17B11 (BioGRID) [PMID 34079125]; LIMCH1 (IntAct/BioGRID) [PMID 30429017]; LMO7 (IntAct/BioGRID) [PMID 30429017]; LPAR6 (BioGRID) [PMID 26186194]; LRIG1 (IntAct/BioGRID) [PMID 23723069, 28514442, 33961781]; LRRC4C (BioGRID) [PMID 33961781]; LRRN2 (IntAct/BioGRID) [PMID 28514442, 33961781]; MTDH (BioGRID) [PMID 22199357]; NRSN1 (BioGRID) [PMID 33961781].
LRIG3 interacts with OR10H1 (BioGRID) [PMID 33961781]; PDE3A (BioGRID) [PMID 33961781]; PSMD14 (BioGRID) [PMID 30745168]; PTGER3 (BioGRID) [PMID 26186194]; PTPRK (BioGRID) [PMID 26186194]; PVRIG (BioGRID) [PMID 26186194]; RAB7A (BioGRID) [PMID 34432599]; RARRES1 (BioGRID) [PMID 33961781]; RHOU (BioGRID) [PMID 31871319]; RLN1 (BioGRID) [PMID 33961781]; SAR1A (BioGRID) [PMID 35844135]; SAR1B (BioGRID) [PMID 35844135]; SPSB2 (BioGRID) [PMID 33961781]; SPSB4 (BioGRID) [PMID 33961781]; STX4 (BioGRID) [PMID 34079125]; TAFAZZIN (BioGRID) [PMID 26186194]; TMPRSS13 (BioGRID) [PMID 33961781]; TMPRSS3 (IntAct/BioGRID) [PMID 28514442, 33961781]; TMPRSS4 (BioGRID) [PMID 34709727]; TMT1A (BioGRID) [PMID 34079125]; TNFSF13B (BioGRID) [PMID 26186194]; TRIM66 (BioGRID) [PMID 31753913]; VIRMA (BioGRID) [PMID 29507755].